Organism: Mus musculus
Source: Mouse Genome Informatics, Mammalian Phenotype annotations of single-gene genotypes

Genes whose perturbation gives this phenotype (2):
- Ank (progressive ankylosis): Ank<tm1.1Ejr>/Ank<tm1.1Ejr> PMID:19257826
- Pgap1 (post-GPI attachment to proteins 1): Pgap1<tm1Osb>/Pgap1<tm1Osb> PMID:17711852

Further genes annotated to more specific terms (1):
- Aldh1a3 (aldehyde dehydrogenase family 1, subfamily A3)

Phenotype: absent paranasal sinus
missing one or more of the paired air-filled cavities surrounded by the bones of the face that are lined by mucous membranes and are continuous with the nasal cavity
Identifier: MP:0030382
Synonyms: absent paranasal sinuses; obliterated paranasal sinuses
Parent terms: is a abnormal paranasal sinus morphology
Child terms with annotated genes: absent maxillary sinus (1)
